peptidoglycan catabolic process
Drosophila melanogaster, Gene Ontology annotations

The chemical reactions and pathways resulting in the breakdown of peptidoglycans, any of a class of glycoconjugates found in bacterial cell walls and consisting of long glycan strands of alternating residues of beta-(1,4) linked N-acetylglucosamine and N-acetylmuramic acid, cross-linked by short peptides.

Identifier: GO:0009253
Synonyms: murein catabolic process; murein catabolism; peptidoglycan breakdown; peptidoglycan catabolism; peptidoglycan degradation
Parent terms: is a peptidoglycan metabolic process; is a glycosaminoglycan catabolic process
Aspect: biological process
Evidence codes: IDA direct assay; IEA electronic annotation; IKR key residues; ISS sequence or structural similarity; NAS non-traceable author statement

Genes annotated directly (8):
- PGRP-SC1b (Peptidoglycan recognition protein SC1b): involved in, NAS PMID:11106397; IDA PMID:12496260; IEA; ISS PMID:12496260
- PGRP-SB2 (Peptidoglycan recognition protein SB2): involved in, NAS PMID:11106397; IEA; ISS PMID:12496260
- PGRP-SC1a (Peptidoglycan recognition protein SC1a): involved in, NAS PMID:11106397; IEA; ISS PMID:12496260
- PGRP-LB (Peptidoglycan recognition protein LB): involved in, NAS PMID:11106397; IDA PMID:16618604; IEA
- PGRP-SB1 (Peptidoglycan recognition protein SB1): involved in, NAS PMID:11106397; IEA; ISS PMID:12496260
- PGRP-SC2 (Peptidoglycan recognition protein SC2): involved in, IEA; ISS PMID:12496260
- GNBP1 (Gram-negative bacteria binding protein 1): involved in, IDA PMID:17024181
- PGRP-SA (Peptidoglycan recognition protein SA): involved in, IEA

Shown not to apply (6):
- PGRP-LA (Peptidoglycan recognition protein LA): involved in, IKR PMID:12496260
- PGRP-LF (Peptidoglycan recognition protein LF): involved in, IKR PMID:12496260
- PGRP-LC (Peptidoglycan recognition protein LC): involved in, IKR PMID:12496260
- PGRP-SD (Peptidoglycan recognition protein SD): involved in, IKR PMID:12496260
- PGRP-LD (Peptidoglycan recognition protein LD): involved in, IKR PMID:12496260
- PGRP-LE (Peptidoglycan recognition protein LE): involved in, IKR PMID:12496260
